regulation of deacetylase activity
Mus musculus, Gene Ontology annotations

Any process that modulates the frequency, rate or extent of deacetylase activity.

Identifier: GO:0150065
Parent terms: is a regulation of catalytic activity
Child terms with annotated genes: positive regulation of deacetylase activity (1)
Aspect: biological process
Evidence codes: IDA direct assay

Genes annotated directly (1):
- Diaph3 (diaphanous related formin 3): acts upstream of or within, IDA PMID:15976449

Further genes annotated to more specific terms (1):
Creb3
